Organism: Homo sapiens
Source: miEAA, miRTarBase mature

microRNAs (13):
- hsa-miR-3065-3p
- hsa-miR-181d-3p
- hsa-miR-4699-5p
- hsa-miR-6512-3p
- hsa-miR-5581-5p
- hsa-miR-4297
- hsa-miR-6880-3p
- hsa-miR-4530
- hsa-miR-4314
- hsa-miR-6720-5p
- hsa-miR-423-5p
- hsa-miR-338-3p
- hsa-miR-149-5p

microRNA set: HES4
